Organism: Homo sapiens
Source: Enrichr library Rummagene kinases
Set type: gene sets mined from supplementary tables of open-access papers
Resource: https://rummagene.com/

Genes (72):
- AKT1 (AKT serine/threonine kinase 1)
- ARAF (A-Raf proto-oncogene, serine/threonine kinase)
- ATF4 (activating transcription factor 4)
- BAD (BCL2 associated agonist of cell death)
- BCL2 (BCL2 apoptosis regulator)
- BRAF (B-Raf proto-oncogene, serine/threonine kinase)
- CBL (Cbl proto-oncogene)
- CREB1 (cAMP responsive element binding protein 1)
- CREB3 (cAMP responsive element binding protein 3)
- CREB3L4 (cAMP responsive element binding protein 3 like 4)
- EIF4EBP1 (eukaryotic translation initiation factor 4E binding protein 1)
- ELK1 (ETS transcription factor ELK1)
- ELK3 (ETS transcription factor ELK3)
- ELK4 (ETS transcription factor ELK4)
- FLT3 (fms related receptor tyrosine kinase 3)
- FLT3LG (fms related receptor tyrosine kinase 3 ligand)
- GRB2 (growth factor receptor bound protein 2)
- HRAS (HRas proto-oncogene, GTPase)
- INPP5D (inositol polyphosphate-5-phosphatase D)
- KRAS (KRas proto-oncogene, GTPase)
- MAP2K1 (mitogen-activated protein kinase kinase 1)
- MAP2K2 (mitogen-activated protein kinase kinase 2)
- MAP2K3 (mitogen-activated protein kinase kinase 3)
- MAP2K4 (mitogen-activated protein kinase kinase 4)
- MAP2K5 (mitogen-activated protein kinase kinase 5)
- MAP2K6 (mitogen-activated protein kinase kinase 6)
- MAPK1 (mitogen-activated protein kinase 1)
- MAPK11 (mitogen-activated protein kinase 11)
- MAPK12 (mitogen-activated protein kinase 12)
- MAPK13 (mitogen-activated protein kinase 13)
- MAPK14 (mitogen-activated protein kinase 14)
- MAPK3 (mitogen-activated protein kinase 3)
- MRAS (muscle RAS oncogene homolog)
- MTOR (mechanistic target of rapamycin kinase)
- NRAS (NRAS proto-oncogene, GTPase)
- PDPK1 (3-phosphoinositide dependent protein kinase 1)
- PDPK2P (3-phosphoinositide dependent protein kinase 2, pseudogene)
- PIK3C2A (phosphatidylinositol-4-phosphate 3-kinase catalytic subunit type 2 alpha)
- PIK3C2B (phosphatidylinositol-4-phosphate 3-kinase catalytic subunit type 2 beta)
- PIK3C2G (phosphatidylinositol-4-phosphate 3-kinase catalytic subunit type 2 gamma)
- PIK3C3 (phosphatidylinositol 3-kinase catalytic subunit type 3)
- PIK3CA (phosphatidylinositol-4,5-bisphosphate 3-kinase catalytic subunit alpha)
- PIK3CB (phosphatidylinositol-4,5-bisphosphate 3-kinase catalytic subunit beta)
- PIK3CD (phosphatidylinositol-4,5-bisphosphate 3-kinase catalytic subunit delta)
- PIK3R1 (phosphoinositide-3-kinase regulatory subunit 1)
- PIK3R2 (phosphoinositide-3-kinase regulatory subunit 2)
- PIK3R3 (phosphoinositide-3-kinase regulatory subunit 3)
- PIK3R4 (phosphoinositide-3-kinase regulatory subunit 4)
- PIK3R5 (phosphoinositide-3-kinase regulatory subunit 5)
- PTPN11 (protein tyrosine phosphatase non-receptor type 11)
- RAF1 (Raf-1 proto-oncogene, serine/threonine kinase)
- RPS6KA1 (ribosomal protein S6 kinase A1)
- RPS6KA2 (ribosomal protein S6 kinase A2)
- RPS6KA3 (ribosomal protein S6 kinase A3)
- RPS6KA4 (ribosomal protein S6 kinase A4)
- RPS6KA5 (ribosomal protein S6 kinase A5)
- RPS6KA6 (ribosomal protein S6 kinase A6)
- RPS6KB1 (ribosomal protein S6 kinase B1)
- RPS6KB2 (ribosomal protein S6 kinase B2)
- RPS6KC1 (ribosomal protein S6 kinase C1)
- RRAS (RAS related)
- RRAS2 (RAS related 2)
- SHC1 (SHC adaptor protein 1)
- SHC2 (SHC adaptor protein 2)
- SHC3 (SHC adaptor protein 3)
- STAT1 (signal transducer and activator of transcription 1)
- STAT2 (signal transducer and activator of transcription 2)
- STAT3 (signal transducer and activator of transcription 3)
- STAT4 (signal transducer and activator of transcription 4)
- STAT5A (signal transducer and activator of transcription 5A)
- STAT5B (signal transducer and activator of transcription 5B)
- STAT6 (signal transducer and activator of transcription 6)

Gene set: PMC4259415-oncotarget-05-10198-s002.xlsx-Sheet1-FLT3 Signaling Pathway FLT3
Study: PMC4259415
